Organism: Xenopus laevis
Source: Gene Ontology annotations
Aspect: biological process
Evidence codes: IEA electronic annotation

Genes annotated directly (1):
- eif5a2.S (eukaryotic translation initiation factor 5A S homeolog): acts upstream of or within, IEA

GO term: positive regulation of translational termination
Any process that activates or increases the frequency, rate or extent of translational termination.
Identifier: GO:0045905
Synonyms: up regulation of translational termination; up-regulation of translational termination; upregulation of translational termination
Parent terms: is a regulation of translational termination; is a positive regulation of protein-containing complex disassembly; is a positive regulation of translation
Regulates: positively regulates translational termination
